Organism: Mus musculus
Source: miEAA, miRPathDB GO Biological process mature

microRNAs (3):
mmu-miR-142a-5p mmu-miR-1949 mmu-miR-503-5p

microRNA set: epithelial cell development
